# morula formation

Organism: Gallus gallus
Source: Gene Ontology annotations
Aspect: biological process
Evidence codes: IEA electronic annotation

The initial formation of a spherical embryonic mass of blastomeres formed before the blastula and resulting from cleavage of the fertilized ovum.

Genes annotated directly (1):
- TFAP2C (transcription factor AP-2 gamma): involved in, IEA

Identifier: GO:0140001
Parent terms: is a anatomical structure formation involved in morphogenesis
